Compound: NNC 11-1607
Species: Homo sapiens
Database: DGIdb

Targets (5):
- CHRM1 (cholinergic receptor muscarinic 1): agonist; GuideToPharmacology
- CHRM2 (cholinergic receptor muscarinic 2): agonist; GuideToPharmacology
- CHRM3 (cholinergic receptor muscarinic 3): agonist; GuideToPharmacology
- CHRM4 (cholinergic receptor muscarinic 4): agonist; GuideToPharmacology
- CHRM5 (cholinergic receptor muscarinic 5): agonist; GuideToPharmacology
